IL11
Homo sapiens, NetPath, ConsensusPathDB

Genes (23):
AKT1 CHUK FES IKBKB IL11 IL11RA IL6ST JAK1 JAK2 MAPK1 MAPK3 PIAS1 PIAS3 PIK3R1 PIK3R2 PRKCA PRKCB RAF1 RELA RPS6 RPS6KA1 STAT1 STAT3
